# RPE1SS51

Organism: Homo sapiens
Source: Harmonizome dataset DepMap CRISPR Gene Dependency
Set type: cell line
Association: gene-cell line associations by sensitivity of cell line to gene knockdown
Measurement: relative cell proliferation

Immortalized Epithelial Cells, Retinal cell line (Cancer Dependency Map)

Genes (479):
KCNRG, GSN, PLXNB2, TMEM47, TMEM218, TERT, VPS26C, ITGA5, PPP6R2, DCAF12L2, TRIM42, TAS1R2, NBR1, JMY, ZNF24, KRTAP12-1, LZTFL1, SLC9A8, C11orf87, PTF1A, SAFB2, KRTCAP3, CYP8B1, STX7, PCDHA9,
CACNA2D1, ANKRD1, CDNF, NAB1, WDR89, GSTA3, KIAA1191, CCDC181, SMOC1, CCDC121, FOXRED2, AVEN, ZNF283, CRIM1, C1orf174, SPINK6, OGFOD1, ZNF771, MIXL1, ADRB1, TCF23, ATXN2L, FAF1, ZNF639, ZFAND3,
ZNF837, ADO, GPR6, PLEKHS1, ARF5, TXNDC15, OR10K2, ACSM5, ZNF394, SMAD1, GNG13, ZG16, SLC17A8, PARP1, CNKSR2, OR1N2, TSR3, PROCR, DNAAF8, UGT3A2, ST6GALNAC3, CIMIP5, NEXN, XPNPEP1, MYSM1,
MYO1C, RBM43, KIF3A, GALNT15, IFT140, PSPN, EPB41L4B, LRIG1, RFNG, TMEM144, SORCS3, COMMD7, CSAD, SCHIP1, PRKAA2, TP53TG5, RSPO2, CBX5, GARIN5A, IFI27, SSX7, SGIP1, PSENEN, CDC50A, ZCCHC17,
STATH, SEZ6L, FANCL, SNX17, RALGPS2, SIPA1L1, PKIB, KLHL33, FANCE, HMGXB3, PRAM1, RASA4B, NSUN5, ITGB8, NXPE4, POU4F1, SIN3B, LUZP4, GLUD1, NAGK, VPREB3, DNAAF1, DPPA4, MANBAL, C2CD4D,
KDM1B, KRTAP12-4, KRTAP10-2, LDB3, KDM4E, MT1HL1, FAM193B, CERCAM, SIX3, PCDHA7, RTP1, C6orf141, ZBTB9, TBC1D4, RAPH1, SLC4A5, KLK14, ALPI, COX8C, EPOR, MFRP, CLCNKB, KAT14, CERS4, FAM171A1,
DMBT1, ASPRV1, FOXD4L5, CRLF1, RBM34, IFNA4, HYLS1, LILRB2, CDC42EP5, ZNF622, FBXW9, TUSC2, FLYWCH2, FJX1, FAM151B, MZT2B, TPM2, BECN1, TSLIG2, CDH15, CNTNAP2, LPAR1, C12orf56, SERINC2, C9orf152,
COMMD5, MZB1, PTPRG, KLHL20, SOCS2, GPR173, APOO, FANCA, PSME3, ZNF322, IL10, RECQL5, PDE6G, ANKRD54, MICAL1, FIGN, TEDDM1, SLC22A25, KRTAP10-11, DCLRE1A, ZNF839, NMBR, PELI2, STXBP5, GYG1,
LIG4, GRIA4, FAM110D, MDK, WNT7A, PDGFA, CCDC50, AOAH, TMEM255B, MSL3, CCDC93, IL17D, TIGD5, TTLL2, CCL26, MT1H, TBX19, OR52N1, CCDC22, ILDR2, NKX2-5, TMEM40, CLDN2, RIC8A, ZNF285,
SCNN1G, CDK3, COMMD3, POC1B, ZNF611, CMTM2, WASF2, MDM4, MYL12B, HSD11B1L, GOLGA8M, TXNDC2, PPM1G, ESM1, FETUB, NIF3L1, DDX31, ZNF385A, NAA80, MXRA7, SEMA3D, SLC29A3, GRIN3B, ADGRA1, TRPV5,
BARX2, IGFL2, NPL, AMT, NUPR1, SYCP2L, CEP68, ERO1B, P2RX1, HHAT, ZZZ3, MCM9, GBE1, PLPPR2, UCN2, DQX1, SLC22A17, CLEC5A, CCDC7, POPDC3, MPZL1, TMEM278, ADAMTS15, RELL1, KHDC1,
IFNA17, DCX, EFS, ZFP41, GPC2, FANCF, GPR155, MAPRE1, ARHGEF28, DMKN, HSBP1, RPL41, TCEA3, ELOA, COL5A3, BRI3BP, GJA9, ADORA1, ZC3H4, TRAK1, MICU2, IL12RB2, PUM1, CCDC88A, AHSP,
PRADC1, PROX2, SP110, PTPN1, TRIM14, SLC2A10, FAAP100, TXNRD2, APEX2, CRIP3, OR10G9, RANBP3, FOXO3B, RCN2, RHOT1, TTC28, CCDC106, H4C6, CA2, FBXO30, XRCC4, ICMT, DDIT4, TRIM21, ZNF169,
CCP110, SLC25A20, ITPR1, RASSF4, MAGEA6, DACH1, IWS1, FRMD4B, MKNK2, GATA6, SLC60A1, SUB1, RCE1, NNMT, PPME1, FGF18, ZNF205, SULT2B1, PUS3, FUT7, TEF, MEP1B, OR7D2, FANCI, THAP12,
FAM149B1, SLC17A7, ELN, NKX2-3, MKRN3, MSL1, PPM1D, QPRT, PHOSPHO1, SERPINB2, BRIP1, CCDC137, UBE2T, ADAM28, ATP2B3, PIGZ, SYDE2, ARHGDIA, SLC51A, IFRD1, RIOX2, PAPOLA, POLM, PRDM2, USP17L13,
LAMB4, GDF3, CDKL3, HAVCR1, RNPEP, RABL6, XAGE2, GTF2H5, STRC, THSD1, OR4A5, PAGE4, C3orf38, OR2T10, FBXO46, DHX57, LRRC8B, BLVRA, TOR3A, CTRB2, ROM1, JUN, ANKRD11, ZMYND11, H3-3B,
DAXX, MOSMO, HOGA1, SULT1A1, LTBP2, FANCC, TRIM17, KCNJ5, XKR4, H3-4, ADCY2, GALNT9, BEND4, AKR7A2, CTBP2, FARP1, TSPO, GPATCH3, KRT36, SMAGP, AUNIP, TERF2IP, KIF2C, GPR45, CCNG1,
MIF, GNB1, ARMC5, LMF2, RFC1, DCHS2, RAX, DOCK7, AKAP3, FKBPL, MT1X, SPMIP7, WASHC4, NOS1AP, MROH7, ADRM1, ELMO2, NMUR1, ABCB9, CCR3, CD70, SLFN14, EFCC1, MECOM, SREK1,
PLSCR2, MCAM, UBALD1, ASIC3, ATRX, FAM47A, RAB22A, SMR3A, FADS2, FIBIN, SLC2A3, SRSF5, RAB3C, CUEDC1, VCPIP1, C1QTNF4, THBS2, APOL1, SELENOH, MSI2, PALB2, ACD, BLCAP, HBE1, STRA8,
ZCCHC10, ANKRD17, BAZ1B, CIMAP1B

Link: https://depmap.org/portal/cell_line/ACH-002467
